Renal Cyst
Homo sapiens, Enrichr library GeDiPNet 2023

Set type: genes associated with a disease
Resource: http://gedipnet.bicnirrh.res.in/

Genes (81):
- ABCC8 (ATP binding cassette subfamily C member 8)
- AKT1 (AKT serine/threonine kinase 1)
- ALG8 (ALG8 alpha-1,3-glucosyltransferase)
- APPL1 (adaptor protein, phosphotyrosine interacting with PH domain and leucine zipper 1)
- B9D2 (B9 domain containing 2)
- BBS10 (Bardet-Biedl syndrome 10)
- BBS4 (Bardet-Biedl syndrome 4)
- BLK (BLK proto-oncogene, Src family tyrosine kinase)
- BUB1B (BUB1 mitotic checkpoint serine/threonine kinase B)
- CC2D2A (coiled-coil and C2 domain containing 2A)
- CDC73 (cell division cycle 73)
- CEL (carboxyl ester lipase)
- CEP120 (centrosomal protein 120)
- CEP290 (centrosomal protein 290)
- CEP55 (centrosomal protein 55)
- CLPB (ClpB family mitochondrial disaggregase)
- COL4A1 (collagen type IV alpha 1 chain)
- COQ2 (coenzyme Q2, polyprenyltransferase)
- DHCR7 (7-dehydrocholesterol reductase)
- DYNC2H1 (dynein cytoplasmic 2 heavy chain 1)
- DYNC2I1 (dynein 2 intermediate chain 1)
- DYNC2I2 (dynein 2 intermediate chain 2)
- FLCN (folliculin)
- FLNB (filamin B)
- GABRD (gamma-aminobutyric acid type A receptor subunit delta)
- GCK (glucokinase)
- GLI3 (GLI family zinc finger 3)
- GPC3 (glypican 3)
- GPC4 (glypican 4)
- HNF1A (HNF1 homeobox A)
- HNF1B (HNF1 homeobox B)
- HNF4A (hepatocyte nuclear factor 4 alpha)
- HSD17B4 (hydroxysteroid 17-beta dehydrogenase 4)
- IFNG (interferon gamma)
- IFT140 (intraflagellar transport 140)
- IFT80 (intraflagellar transport 80)
- INS (insulin)
- KCNAB2 (potassium voltage-gated channel subfamily A regulatory beta subunit 2)
- KCNJ11 (potassium inwardly rectifying channel subfamily J member 11)
- KLF11 (KLF transcription factor 11)
- LRP5 (LDL receptor related protein 5)
- LZTFL1 (leucine zipper transcription factor like 1)
- MAPKBP1 (mitogen-activated protein kinase binding protein 1)
- MKKS (MKKS centrosomal shuttling protein)
- MSH3 (mutS homolog 3)
- NEUROD1 (neuronal differentiation 1)
- NOTCH2 (notch receptor 2)
- NRIP1 (nuclear receptor interacting protein 1)
- PAX4 (paired box 4)
- PDSS2 (decaprenyl diphosphate synthase subunit 2)
- PDX1 (pancreatic and duodenal homeobox 1)
- PEX1 (peroxisomal biogenesis factor 1)
- PEX10 (peroxisomal biogenesis factor 10)
- PEX13 (peroxisomal biogenesis factor 13)
- PEX6 (peroxisomal biogenesis factor 6)
- PIGT (phosphatidylinositol glycan anchor biosynthesis class T)
- PKHD1 (PKHD1 ciliary IPT domain containing fibrocystin/polyductin)
- PMM2 (phosphomannomutase 2)
- PRDM16 (PR/SET domain 16)
- PRKCSH (PRKCSH beta subunit of glucosidase II)
- PTEN (phosphatase and tensin homolog)
- PUF60 (poly(U) binding splicing factor 60)
- RAD51C (RAD51 paralog C)
- RERE (arginine-glutamic acid dipeptide repeats)
- RMND1 (required for meiotic nuclear division 1 homolog)
- RNU4ATAC (RNA, U4atac small nuclear)
- RPGRIP1L (RPGRIP1 like)
- SDCCAG8 (SHH signaling and ciliogenesis regulator SDCCAG8)
- SEC61A1 (SEC61 translocon subunit alpha 1)
- SETBP1 (SET binding protein 1)
- SKI (SKI proto-oncogene)
- SNRPB (small nuclear ribonucleoprotein polypeptides B and B1)
- TFAP2A (transcription factor AP-2 alpha)
- TMEM216 (transmembrane protein 216)
- TMEM231 (transmembrane protein 231)
- TMEM237 (transmembrane protein 237)
- TRRAP (transformation/transcription domain associated protein)
- TSC1 (TSC complex subunit 1)
- TSC2 (TSC complex subunit 2)
- WDR35 (WD repeat domain 35)
- ZNF148 (zinc finger protein 148)
